Relations of Homo sapiens VMAC in curated interaction databases, through Pathway Commons

VMAC interacts with BANP (IntAct/BioGRID) [PMID 26186194, 28514442, 32296183, 33961781]; DLG4 (IntAct/BioGRID) [PMID 21653829]; ESR2 (IntAct) [PMID 21182203]; KANK2 (IntAct/BioGRID) [PMID 32296183]; LMO2 (IntAct/BioGRID) [PMID 32296183]; LMO3 (IntAct/BioGRID) [PMID 32296183]; LMO4 (IntAct/BioGRID) [PMID 32296183]; LNX1 (IntAct/BioGRID) [PMID 32296183]; NGLY1 (IntAct/BioGRID) [PMID 32296183]; PSMA1 (IntAct/BioGRID) [PMID 32296183]; RPL22L1 (IntAct/BioGRID) [PMID 26186194, 28514442, 33961781]; SAXO4 (IntAct/BioGRID) [PMID 32296183]; SCNM1 (IntAct/BioGRID) [PMID 32296183]; SDK2 (IntAct/BioGRID) [PMID 32296183]; SMR3A (IntAct/BioGRID) [PMID 26186194, 28514442, 33961781]; SPG21 (IntAct/BioGRID) [PMID 32296183]; TFAP4 (IntAct/BioGRID) [PMID 32296183]; ZBTB25 (IntAct/BioGRID) [PMID 32296183]; ZNF326 (IntAct/BioGRID) [PMID 32296183]; ZNF80 (IntAct/BioGRID) [PMID 32296183].